Regulator (lncRNA or gene): MIR99AHG (mir-99a-let-7c cluster host gene)
Species: Homo sapiens
Database: LncTarD

Positively regulated targets (3):
- FOXP1 (forkhead box P1): Gastric cancer, ceRNA(miR-577), cell proliferation(+);cell invasion(+);cell migration(+);apoptosis process(-); PMID 32874129
- Cyclin D1: Breast cancer, protein stability, chemoresistance(+); PMID 33139730
- miR-125b: T-cell acute lymphocytic leukemia, host, tumorigenesis(+); PMID 29296717
